Gene set: liminal part of r4 alar plate
Species: Mus musculus
Database: Enrichr library Allen Brain Atlas
Set type: genes expressed above or below the brain average in a brain structure
Resource: http://www.brain-map.org/

Up-regulated or higher (301):
Abraxas2, Adamts14, Agmat, Agpat3, Aktip, Alkbh4, Allc, Amdhd2, Ankrd16, Ano4, Aqp9, Art3, Atg2a, Atp5pf, Batf, Bcl7b, Blmh, Bltp3a, Brix1, C10ORF10, C11ORF24, C11ORF52, C19ORF81, Ca1, Calcb,
Capn2, Casp14, Cast, Cat, Ccr7, Cd151, Cd300c, Cdca7, Cdk1, Cdkn2d, Cdv3, Cdx4, Cep290, Cgnl1, Chodl, Chrna1, Cimap1a, Cisd2, Clec4a2, Clic6, Clpb, Col14a1, Cpvl, Crebl2, Crip3,
Cripto, Crygs, Csrp2, CST9L, Ctse, Ctxn2, Cyp7a1, Dbh, Dcaf10, Dcun1d1, Dcun1d4, Ddx59, Diaph3, Dipk1a, Dis3, Dnai7, Dppa4, Dqx1, Dtd1, Eif5a2, Enpp4, Entpd3, Eral1, Esyt1, Evpl,
F10, Fbln7, Fbxo40, Fchsd2, Fermt3, Fes, Fkbp11, Flnc, Fnta, Folr1, Frmpd1, Fstl1, Gabrp, Gcsh, Gem, Gemin7, Gfi1, Ghrh, Gins4, Gjb1, Gjb5, Glra4, Glrx, Gpc2, Gpr143,
Gpx2, Grhpr, Gsdmd, Gsdme, Gstm3, Gsr, GZMH, Hccs, Hibch, Hmox1, Hsf2bp, Hspb2, Icam4, Il1rl1, Il4, Ino80d, Itga3, Itpr3, Kcnj1, Kcnj14, Kcnk9, Kcnq4, Kctd15, Kif12, Klhl15,
Klk7, Krt13, Krt16, Krt18, Krt25, Lap3, Lgals1, Lgals2, LOC390937, Lpin1, Lrrc27, Lrrc61, Lsg1, Lsm3, Lysmd1, Lyzl4, M6pr, Mak16, Matn3, Mecom, Med4, Mep1b, Atr, Mmp9, Mogs,
Mrap2, Mrgprx1, Mrpl12, Mrpl22, Mrpl41, Mrpl47, Mrps2, Ms4a5, Pip, Mtap, Muc6, N4bp2, Nbas, Nectin4, Nif3l1, Nmb, Nod1, Nox1, Nsmaf, Nudt22, Nudt7, Nup42, Or51i1, Or6f1, Orc5,
P2rx5, P2rx6, P2ry2, Pam16, Pank2, Pappa, Pard3b, Parva, Pax8, Pcbp3, Pcolce2, Pcyt1b, Pdgfd, Peli3, Pfkfb2, Pfn3, Pgls, Pglyrp2, Phox2b, Pigh, Pkn3, Plcd4, Plxna3, Rpa2, Pomt1,
Popdc3, Ppl, Ppp2r2b, Prdx1, Prune2, Ptcd2, Pycr3, Rab8a, Reg3a, Rel, Rfk, Rhbdd3, Rinl, Rnaseh2a, Rnd3, Rpp14, S100b, S1pr2, Samd11, Samd3, Sap30l, Sarm1, Scamp1, Scaper, Senp5,
Serpine1, Sftpc, Sgca, Spp1, Siah3, Sla2, Slbp, Slc10a4, Slc18a3, Slc39a14, Slc45a3, Slc6a2, Slc6a4, Smad6, Sostdc1, Sox5, Spdya, Spr, Srpra, Stat3, Stk31, Stk32a, Styxl1, Surf2, Sv2c,
Sycp2, Syt15, Tab3, Taf6l, Tatdn1, Tbc1d2, Tcf15, Tgm1, Thrsp, Tigd3, Tlr7, Tlx1, Tmem207, Tmem213, Tmem62, Tmem86b, Tmigd1, Tmprss5, Tnfsf14, Tnk2, Tonsl, Topbp1, TPD52L3, Trex2, Trip4,
Tsen2, Tsks, Tspan32, Ttc9c, Ttll9, Ttn, Tubb4a, Ublcp1, Ubr1, Ufd1, Unc5cl, Upp2, Vac14, Vipr2, Vps18, Vsx1, Wdr59, Wee2, Wnt10b, Zdhhc3, Zfand2a, Zfp654, Zmym1, ZNF449, ZNF566,
ZNF764

Down-regulated or lower (300):
Tktl1 Ccnc Dnase1l3 Oip5 Med6 Mpzl3 Ubtf C1ORF95 Tgfb1 Gprin1 Qrich1 C3ar1 Unk Astn1 Haus4 St14 C10ORF32 Map3k10 Vax1 Srpx2 Alg3 C1qtnf2 Nt5e Fmo2 Serpinb11
Zmym3 Ncoa5 E2f5 Rad51c Kcng3 Rangrf C14ORF180 Drd1 Gask1b Nos3 Ilk Fzd3 Cxcr1 Ambn Slc35f1 Rgsl1 Gpr146 C6ORF15 Efhb Snrnp40 Slc6a16 Tmem239 LOC102288414 Crip1 Arpc2
Nedd8 Aqp2 Kmt5b Zfp697 P2rx1 Adam10 Mov10 Npas2 Slc2a13 Syt5 Foxj2 Lipg Sergef Ripk4 Tril Col22a1 Pgk2 ZNF778 Osgep Arl4a C6ORF141 Catsperg2 Tom1 Sap130 Trem1
Cfb Fancl Arpc1b Gata5 Lpar5 Csf3r Rasl11a Cybb Pcdhga7 Sycp3 Id3 Snai2 Enpp3 Opn4 Cdh1 Prrc1 Il16 Adamts8 Sytl4 Themis Acer1 Klrb1 ZNF616 Pygl Srpx
Foxg1 KIF4A Ccin Polq C2ORF81 Ereg Tmem190 Slco2a1 Acmsd Osbpl3 Sh3bp2 Rnase12 Nadk Sar1a Sec61a1 Tfcp2l1 Krt39 Zfand3 Nsl1 Kcnf1 Adsl Dennd10 Garin5b Syt1 Mrgprd
Hrh2 Lypd5 Samd5 Snx33 Cyria Olah Slc46a2 Numbl Klk12 C11ORF85 Zbtb8a Grb7 Klf4 Nags ZNF384 Prss45 Grin2d Prg2 OR11L1 Rbm39 C16ORF91 Iyd Hspa12b Hivep2 Zc3h6
Tdp1 Fcgr2b Ccdc63 Ralgapb Pcdhgb6 Wfdc5 KIAA2022 Ajap1 Atf7 Txn2 Ctdsp2 Vwde Dagla Gabra4 Lhfpl2 Dlgap1 Rab21 Lrrk2 Zbtb8b Mixl1 Unc5d Zpld1 Acvr2b Spint1 Teddm1a
Dntt Lrrc15 Smtn Rapgef6 Flrt3 Pcdhga10 Rflnb Dgcr8 Hsd17b6 Epsti1 Rreb1 Mei4 Serp2 Ccdc82 Zfpl1 Phf3 Sh2d4b Cebpa Il1rapl2 Lect2 Cog8 Cdk5r1 Plb1 Mrpl14 Egfr
Hpcal4 Ffar3 Pcsk4 Prr14 Ripor2 Safb Eps8l2 Dpt Spns3 Or13a1 Gldc Mtmr12 Cpa3 Arid5a Rgs12 Zdhhc11 Slc39a1 Ppic Tnfrsf18 Cntnap3 Osr2 C17ORF104 Cpsf7 Il17re Opn3
Ube2z Cxcl14 Myod1 Pla2g3 Ccr8 Ccdc125 Slc22a16 Slmap OR1I1 Ccnd1 Zfp551 Il17ra Or9q1 Myom3 Alkbh7 Cyyr1 Mpzl1 Pnliprp2 Utp23 Marveld1 Hes1 Cercam Pde7b Sprn Kdm6a
Susd5 Sp3 Slc25a38 Mettl8 Zfp865 Glce Pcdha3 Psmg3 Cdon Lrrc38 Camk2a Tnrc6c Vangl1 Gria1 Agpat2 Rnf114 Zfp608 Slc66a2 Pim1 Ydjc Cntln Nlrc4 Sh3yl1 Fermt1 Mettl22
Alx3 Rs1 Npff Cxcl10 C8ORF74 Slc9a2 Marchf4 Pcdha11 Sltm Adgrf2 Pcdhga5 Nat8b-ps Celf3 Csnk2a2 Aloxe3 Gsc2 Ppp1r1a Calb1 Rgs9bp Tmem119 Rhbg Gpr20 Cyp17a1 Txndc2 Fos
